intermediate spinal muscular atrophy
Homo sapiens, Rat Genome Database disease ontology annotations

A childhood spinal muscular atrophy that is characterized by progressive muscular weakness and respiratory failure, develops in children between the ages of 6 and 12 months and drastically reduces length of life, and has material basis in mutations in the SMN1 or SMN2 genes that are required for the survival of motor neurons.

Identifier: DOID:0050530
Synonyms: SMA2; SMA II; spinal muscular atrophy 2; spinal muscular atrophy, infantile chronic form; spinal muscular atrophy, intermediate type; spinal muscular atrophy, type 2
Parent terms: is a autosomal recessive disease; is a childhood spinal muscular atrophy
Evidence codes: IAGP association of genotype and phenotype

Genes annotated directly (1):
- SMN1 (survival of motor neuron 1, telomeric): IAGP from ClinVar; IAGP from OMIM; IAGP from ClinVar PMID:24498607; 1 more
